Organism: Homo sapiens
Source: Enrichr library Rummagene transcription factors
Set type: gene sets mined from supplementary tables of open-access papers
Resource: https://rummagene.com/

Genes (172):
ABCB6, ACAA1, ACAP1, ACO2, ACOX3, ACSM2A, ACSM2B, ACSS3, ADCY1, AKT1, AKT2, AKT3, ALDH7A1, ANAPC7, ASPA, ATG4D, ATP6V1E2, ATP6V1H, ATR, C5, C8B, CACNA1C, CACNA2D3, CAMK2G, CASP3,
CD27, CD40, CHP2, CIITA, COL4A1, COX4I1, CYP2A13, CYP2A6, CYP2A7, CYP2C18, CYP2C19, CYP2C9, DDOST, DGKA, DHRS9, DMD, DYNC2H1, EGLN3, ENDOG, EP300, FASLG, FEN1, FGF10, FGFR3, FLT3,
FLT3LG, GCDH, GCLC, GMPPA, GOT1, GRIA3, GSK3B, GSTM4, GUCY2D, HLA-DQA1, HLA-DQA2, HMBS, HMGCS1, HSPA5, IFNA1, IFNA10, IFNA13, IFNA14, IFNA16, IFNA17, IFNA2, IFNA21, IFNA4, IFNA5, IFNA6,
IFNA7, IFNA8, IL10, IL13RA1, IL6, INPP5K, ITPR3, JAK2, JMJD7-PLA2G4B, KAT2B, KCNMB3, KIR2DL1, KIR2DL2, KIR2DL3, KIR2DL4, KIR2DL5A, KIR2DL5B, KIR2DP1, KIR2DS1, KIR2DS2, KIR2DS3, KIR2DS4, KIR2DS5, KIR3DL1, KIR3DL2,
KIR3DL3, KIR3DP1, KIR3DS1, KRAS, LAMA5, LDHAL6A, LDHAL6B, LEP, LLGL2, LPAR4, LSM1, MAOB, MAP2K1, MAPK1, MAPK12, MAPK3, MPST, MT-ATP8, MTFMT, MYLK, NFATC4, NFKBIA, NME5, OR6C75, PCK1,
PHKA1, PIK3CA, PIK3CD, PIP5K1C, PLA2G4B, PLCE1, PLD2, PLPP2, PLXNA3, PQBP1, PRF1, PSMB2, RENBP, RFC2, RPS6KA1, RPS6KA2, SELP, SHC3, SMPD1, STAG2, TAF5, TAS2R19, TAS2R20, TAS2R30, TAS2R31,
TAS2R33, TAS2R36, TAS2R43, TAS2R45, TAS2R46, TAS2R50, TCF7, TLR5, TNFAIP3, TRAF6, TUBA1B, UBA52, UGT1A10, UGT1A7, UGT1A8, UGT1A9, VANGL2, VDAC3, VTI1B, WASF3, WNT7B, WNT8B

Gene set: PMC10119310-41598 2023 33059 MOESM4 ESM.xlsx-KEGG-geneset-RELA RELA
Study: PMC10119310
